Organism: Mus musculus
Source: Alliance of Genome Resources disease annotations
Evidence codes: IEA electronic annotation; TAS traceable author statement

Associated genes (2):
- Hsd17b4 (hydroxysteroid (17-beta) dehydrogenase 4): implicated via orthology, IEA based on HSD17B4 (Hsa)
- Trak1 (trafficking protein, kinesin binding 1): implicated, TAS (Trak1<hyrt>) PMID:16380713

Shown not to apply (1):
- Gad2 (glutamic acid decarboxylase 2): not implicated, TAS (Gad2<tm1Bae>) PMID:9391152

Disease: Stiff-Person syndrome
A movement disease that is of unknown etiology characterized by progressive rigidity.
Identifier: DOID:13366
Synonyms: congenital stiff-man syndrome; congenital stiff-person syndrome; familial startle disease; hereditary hyperekplexia; Moersch Woltmann Syndrome; SPS
Parent terms: is a hyperekplexia; is a syndrome; is a spinal cord disease; is a autoimmune disease of the nervous system; is a movement disease
